Organism: Mus musculus
Source: miEAA, GO Annotations indirect mature

microRNAs (1):
mmu-miR-451a

microRNA set: umbilical cord morphogenesis (GO:0036304)
